Organism: Homo sapiens
Source: Harmonizome dataset HMDB Metabolites of Enzymes
Set type: metabolite
Association: protein-metabolite associations by manual literature curation
Measurement: association by literature curation

Genes (34):
APOA1 APOA4 APOA5 APOB APOC3 APOE CD36 CEL CES1 CETP CPT1A CPT1B CPT2 DGAT1 DGAT2 LIPA LIPC LIPE LIPF LIPG LPL MGLL MOGAT1 MOGAT2 MOGAT3
MTTP P4HB PLB1 PNLIP PNLIPRP1 PNLIPRP2 PNPLA3 PNPLA4 SLC27A1

Gene list: TG(20:3(5Z,8Z,11Z)/18:1(11Z)/22:1(13Z))
Link: http://www.hmdb.ca/metabolites/HMDB51032
